GP9
Homo sapiens, Harmonizome dataset Pathway Commons Protein-Protein Interactions

glycoprotein IX (platelet). This gene encodes a small membrane glycoprotein found on the surface of human platelets. It forms a 1-to-1 noncovalent complex with glycoprotein Ib, a platelet surface membrane glycoprotein complex that functions as a receptor for von Willebrand factor. The complete receptor complex includes noncovalent association of the alpha and beta subunits with the protein encoded by this gene and platelet glycoprotein V. Defects in this gene are a cause of Bernard-Soulier syndrome, also known as giant platelet disease. These patients have unusually large platelets and have a clinical bleeding tendency. [provided by RefSeq, Oct 2008] (NCBI Entrez Gene Database, 2815)

Link: http://www.ncbi.nlm.nih.gov/gene/2815
Set type: interacting protein
Association: protein-protein associations from low-throughput or high-throughput protein-protein interaction data
Measurement: association by data aggregation

Genes (14):
GP1BA, CRK, GP1BB, SERPINE2, SERPINC1, F12, SERPIND1, SERPINA5, F9, GP5, VWF, APPBP2, PROC, F2
